# Nuclear Type Mitochondrial Complex I Deficiency 38

Organism: Homo sapiens
Source: Rat Genome Database disease ontology annotations
Evidence codes: IAGP association of genotype and phenotype

Characterized by bilateral synchronous or asynchronous vision loss with variable recovery of visual acuity. Caused by homozygous mutation in the DNAJC30 gene on chromosome 7q11. (OMIM)

Genes annotated directly (1):
- DNAJC30 (DnaJ heat shock protein family (Hsp40) member C30): IAGP from OMIM; IAGP from ClinVar PMID:25741868

Identifier: DOID:9001885
Synonyms: Leber hereditary optic neuropathy, autosomal recessive; Leber hereditary optic neuropathy, autosomal recessive 1; LEBER-LIKE HEREDITARY OPTIC NEUROPATHY, AUTOSOMAL RECESSIVE 1; LHONAR; LHONAR1; MC1DN38
Parent terms: is a nuclear type mitochondrial complex I deficiency; is a Leber hereditary optic neuropathy
